Organism: Homo sapiens
Source: miEAA, GO Annotations indirect mature

microRNAs (52):
hsa-miR-375-3p, hsa-miR-548az-3p, hsa-miR-3163, hsa-miR-8485, hsa-miR-148b-3p, hsa-miR-5582-3p, hsa-miR-27a-3p, hsa-miR-422a, hsa-miR-603, hsa-miR-548g-3p, hsa-miR-1-3p, hsa-miR-548a-3p, hsa-miR-155-5p, hsa-miR-124-3p, hsa-miR-3689b-5p, hsa-miR-139-5p, hsa-miR-10a-5p, hsa-miR-29b-3p, hsa-miR-142-3p, hsa-miR-3689f, hsa-miR-7-5p, hsa-miR-3941, hsa-miR-10b-5p, hsa-miR-548e-3p, hsa-miR-5580-3p,
hsa-miR-329-3p, hsa-miR-548f-3p, hsa-miR-335-5p, hsa-miR-4789-3p, hsa-miR-5011-5p, hsa-miR-126-3p, hsa-miR-125a-5p, hsa-miR-34a-5p, hsa-miR-26a-5p, hsa-miR-373-3p, hsa-miR-190a-3p, hsa-miR-17-5p, hsa-miR-127-3p, hsa-miR-4789-5p, hsa-miR-511-3p, hsa-miR-1277-5p, hsa-miR-26b-5p, hsa-miR-490-5p, hsa-miR-4679, hsa-miR-3689a-5p, hsa-miR-362-3p, hsa-miR-548ar-3p, hsa-miR-410-3p, hsa-miR-19a-3p, hsa-miR-196b-5p,
hsa-miR-3689e, hsa-miR-203a-3p

microRNA set: phosphatidylinositol 3-kinase complex, class IB (GO:0005944)
